# CIITA (class II major histocompatibility complex transactivator)

Organism: Homo sapiens
Source: TransmiR v3, ChIP-seq

Level 1: binding at a predicted promoter (8):
hsa-mir-4745 hsa-mir-10393 hsa-mir-4750 hsa-mir-6719 hsa-mir-12136 hsa-mir-4442 hsa-mir-640 hsa-mir-3124

Level 2: binding at a promoter supported by high-throughput data (8):
- hsa-mir-3153
- hsa-mir-3165
- hsa-mir-4461
- hsa-mir-4485
- hsa-mir-4680
- hsa-mir-4800
- hsa-mir-6891
- hsa-mir-943
